# SETD2 (SET domain containing 2, histone lysine methyltransferase)

Organism: Homo sapiens
Source: TransmiR v3, ChIP-seq

Level 1: binding at a predicted promoter (252):
hsa-let-7e, hsa-mir-101-1, hsa-mir-10392, hsa-mir-10393, hsa-mir-10394, hsa-mir-10395, hsa-mir-10397, hsa-mir-10398, hsa-mir-10399, hsa-mir-10400, hsa-mir-10523, hsa-mir-10525, hsa-mir-11401, hsa-mir-1179, hsa-mir-1184-1, hsa-mir-1184-2, hsa-mir-1184-3, hsa-mir-1205, hsa-mir-1206, hsa-mir-1207, hsa-mir-12114, hsa-mir-12118, hsa-mir-12119, hsa-mir-12121, hsa-mir-12122,
hsa-mir-12124, hsa-mir-12126, hsa-mir-12127, hsa-mir-12128, hsa-mir-12129, hsa-mir-12130, hsa-mir-12132, hsa-mir-12133, hsa-mir-12136, hsa-mir-1225, hsa-mir-1226, hsa-mir-1231, hsa-mir-1233-2, hsa-mir-1234, hsa-mir-1252, hsa-mir-125a, hsa-mir-126, hsa-mir-1262, hsa-mir-1271, hsa-mir-1285-2, hsa-mir-1288, hsa-mir-129-2, hsa-mir-1296, hsa-mir-1301, hsa-mir-1302-10,
hsa-mir-1302-2, hsa-mir-1302-3, hsa-mir-1302-5, hsa-mir-1305, hsa-mir-132, hsa-mir-146b, hsa-mir-1470, hsa-mir-153-1, hsa-mir-1538, hsa-mir-181c, hsa-mir-181d, hsa-mir-1827, hsa-mir-1843, hsa-mir-190a, hsa-mir-190b, hsa-mir-197, hsa-mir-1976, hsa-mir-203b, hsa-mir-2052, hsa-mir-212, hsa-mir-219a-1, hsa-mir-23a, hsa-mir-23b, hsa-mir-24-1, hsa-mir-24-2,
hsa-mir-26a-1, hsa-mir-26b, hsa-mir-27a, hsa-mir-27b, hsa-mir-29b-2, hsa-mir-29c, hsa-mir-3124, hsa-mir-3134, hsa-mir-3143, hsa-mir-3171, hsa-mir-3178, hsa-mir-3180-1, hsa-mir-3180-2, hsa-mir-3180-3, hsa-mir-3180-4, hsa-mir-3180-5, hsa-mir-3184, hsa-mir-3185, hsa-mir-3188, hsa-mir-3190, hsa-mir-3196, hsa-mir-3197, hsa-mir-320b-1, hsa-mir-330, hsa-mir-335,
hsa-mir-33b, hsa-mir-342, hsa-mir-3649, hsa-mir-3650, hsa-mir-3661, hsa-mir-3671, hsa-mir-3678, hsa-mir-3688-2, hsa-mir-3908, hsa-mir-3913-1, hsa-mir-3913-2, hsa-mir-3919, hsa-mir-3921, hsa-mir-3928, hsa-mir-4255, hsa-mir-4256, hsa-mir-4260, hsa-mir-4282, hsa-mir-4323, hsa-mir-4329, hsa-mir-4442, hsa-mir-4466, hsa-mir-4471, hsa-mir-4485, hsa-mir-4486,
hsa-mir-4488, hsa-mir-4492, hsa-mir-449a, hsa-mir-449b, hsa-mir-449c, hsa-mir-4508, hsa-mir-4514, hsa-mir-4516, hsa-mir-4518, hsa-mir-4520-2, hsa-mir-4522, hsa-mir-4530, hsa-mir-4638, hsa-mir-4660, hsa-mir-4667, hsa-mir-4669, hsa-mir-4671, hsa-mir-4674, hsa-mir-4678, hsa-mir-4683, hsa-mir-4697, hsa-mir-4698, hsa-mir-4710, hsa-mir-4712, hsa-mir-4713,
hsa-mir-4716, hsa-mir-4726, hsa-mir-4733, hsa-mir-4734, hsa-mir-4737, hsa-mir-4746, hsa-mir-4754, hsa-mir-4757, hsa-mir-4758, hsa-mir-4761, hsa-mir-4784, hsa-mir-4785, hsa-mir-4793, hsa-mir-4794, hsa-mir-4802, hsa-mir-4803, hsa-mir-4804, hsa-mir-5002, hsa-mir-5004, hsa-mir-5087, hsa-mir-5188, hsa-mir-5191, hsa-mir-548ak, hsa-mir-548h-1, hsa-mir-548v,
hsa-mir-551a, hsa-mir-551b, hsa-mir-5580, hsa-mir-5584, hsa-mir-563, hsa-mir-564, hsa-mir-568, hsa-mir-5684, hsa-mir-5689, hsa-mir-5692c-2, hsa-mir-5693, hsa-mir-5696, hsa-mir-570, hsa-mir-5700, hsa-mir-5704, hsa-mir-5707, hsa-mir-5787, hsa-mir-582, hsa-mir-607, hsa-mir-6073, hsa-mir-6076, hsa-mir-6077, hsa-mir-6080, hsa-mir-6081, hsa-mir-6083,
hsa-mir-6089-1, hsa-mir-6090, hsa-mir-6129, hsa-mir-6131, hsa-mir-6132, hsa-mir-615, hsa-mir-639, hsa-mir-642b, hsa-mir-651, hsa-mir-6511a-2, hsa-mir-6516, hsa-mir-6529, hsa-mir-661, hsa-mir-670, hsa-mir-6730, hsa-mir-6736, hsa-mir-6745, hsa-mir-6770-2, hsa-mir-6772, hsa-mir-6777, hsa-mir-6782, hsa-mir-6784, hsa-mir-6796, hsa-mir-6815, hsa-mir-6842,
hsa-mir-6859-2, hsa-mir-6860, hsa-mir-6880, hsa-mir-7-2, hsa-mir-711, hsa-mir-7112, hsa-mir-7151, hsa-mir-7155, hsa-mir-718, hsa-mir-7845, hsa-mir-8063, hsa-mir-8075, hsa-mir-8076, hsa-mir-8085, hsa-mir-8485, hsa-mir-9-1, hsa-mir-9-2, hsa-mir-9-3, hsa-mir-9718, hsa-mir-9851, hsa-mir-9898, hsa-mir-9899, hsa-mir-9902-1, hsa-mir-9902-2, hsa-mir-9903,
hsa-mir-9986, hsa-mir-99b

Level 2: binding at a promoter supported by high-throughput data (721):
hsa-mir-1278, hsa-mir-4635, hsa-mir-7976, hsa-mir-1224, hsa-mir-4451, hsa-mir-6879, hsa-mir-6758, hsa-mir-6789, hsa-mir-3656, hsa-mir-210, hsa-mir-6773, hsa-mir-7703, hsa-mir-1248, hsa-mir-6802, hsa-mir-4458, hsa-mir-660, hsa-mir-106b, hsa-mir-30c-1, hsa-mir-4504, hsa-mir-6839, hsa-mir-4664, hsa-mir-4706, hsa-mir-6845, hsa-mir-301a, hsa-mir-4725,
hsa-mir-3192, hsa-mir-5706, hsa-mir-548bb, hsa-mir-6821, hsa-mir-6729, hsa-mir-3165, hsa-mir-4684, hsa-mir-6850, hsa-mir-6830, hsa-mir-6770-1, hsa-mir-6748, hsa-mir-3128, hsa-mir-30c-2, hsa-mir-638, hsa-mir-21, hsa-mir-6749, hsa-mir-6893, hsa-mir-500a, hsa-mir-6799, hsa-mir-7150, hsa-mir-621, hsa-mir-6125, hsa-mir-6753, hsa-mir-4640, hsa-mir-5008,
hsa-mir-6079, hsa-mir-185, hsa-mir-6515, hsa-mir-6070, hsa-mir-196a-1, hsa-mir-1277, hsa-mir-3138, hsa-mir-6867, hsa-mir-5047, hsa-mir-7854, hsa-mir-6781, hsa-mir-940, hsa-mir-4258, hsa-mir-3615, hsa-mir-4459, hsa-mir-6873, hsa-mir-555, hsa-mir-4651, hsa-mir-5692b, hsa-mir-6810, hsa-mir-6774, hsa-mir-3179-1, hsa-mir-637, hsa-let-7f-2, hsa-mir-635,
hsa-mir-4452, hsa-mir-1244-1, hsa-mir-5587, hsa-mir-4436b-1, hsa-mir-6721, hsa-mir-6868, hsa-mir-6726, hsa-mir-6861, hsa-mir-574, hsa-mir-626, hsa-mir-1306, hsa-mir-301b, hsa-mir-3177, hsa-mir-5096, hsa-mir-542, hsa-mir-548l, hsa-mir-585, hsa-mir-30e, hsa-mir-501, hsa-mir-941-1, hsa-mir-320a, hsa-mir-6814, hsa-mir-6808, hsa-mir-3132, hsa-mir-1266,
hsa-mir-4741, hsa-mir-3912, hsa-mir-3655, hsa-mir-3657, hsa-mir-580, hsa-mir-4308, hsa-mir-16-2, hsa-mir-3654, hsa-mir-592, hsa-mir-6741, hsa-mir-4775, hsa-mir-553, hsa-mir-664a, hsa-mir-4642, hsa-mir-4435-2, hsa-mir-578, hsa-mir-6847, hsa-mir-4681, hsa-mir-6840, hsa-mir-31, hsa-mir-4312, hsa-mir-7107, hsa-mir-205, hsa-mir-575, hsa-mir-7109,
hsa-mir-182, hsa-mir-4519, hsa-mir-4534, hsa-mir-3618, hsa-mir-7856, hsa-mir-1229, hsa-mir-3658, hsa-mir-6747, hsa-mir-3605, hsa-mir-1469, hsa-mir-28, hsa-mir-4658, hsa-mir-1343, hsa-mir-6762, hsa-mir-324, hsa-mir-4659a, hsa-mir-6822, hsa-mir-6823, hsa-mir-4438, hsa-mir-2277, hsa-mir-6801, hsa-mir-4434, hsa-mir-6754, hsa-mir-218-1, hsa-mir-6838,
hsa-mir-6786, hsa-mir-3659, hsa-mir-3922, hsa-mir-3653, hsa-mir-3609, hsa-mir-4457, hsa-mir-6790, hsa-mir-761, hsa-mir-6742, hsa-mir-6770-3, hsa-mir-766, hsa-mir-641, hsa-mir-1178, hsa-mir-588, hsa-mir-944, hsa-mir-3610, hsa-mir-760, hsa-mir-640, hsa-mir-1236, hsa-mir-4672, hsa-mir-4285, hsa-mir-4435-1, hsa-mir-3939, hsa-mir-934, hsa-mir-4707,
hsa-mir-505, hsa-mir-4467, hsa-mir-5582, hsa-mir-4744, hsa-mir-1914, hsa-mir-583, hsa-mir-5695, hsa-mir-3619, hsa-mir-4763, hsa-mir-4512, hsa-mir-4474, hsa-mir-4749, hsa-mir-30a, hsa-mir-548ac, hsa-mir-4281, hsa-mir-3121, hsa-mir-658, hsa-mir-548c, hsa-mir-4482, hsa-mir-5089, hsa-mir-548o-2, hsa-mir-3146, hsa-mir-4657, hsa-mir-5090, hsa-mir-4673,
hsa-mir-6825, hsa-mir-586, hsa-mir-8066, hsa-mir-4742, hsa-mir-548al, hsa-mir-4525, hsa-mir-1253, hsa-mir-548h-3, hsa-mir-7108, hsa-mir-4315-1, hsa-mir-7704, hsa-mir-5687, hsa-mir-6875, hsa-mir-1909, hsa-mir-1183, hsa-mir-4633, hsa-mir-1255a, hsa-mir-6820, hsa-mir-629, hsa-mir-6857, hsa-mir-3620, hsa-mir-548f-2, hsa-mir-6800, hsa-mir-3125, hsa-mir-1294,
hsa-mir-4259, hsa-mir-4666a, hsa-mir-95, hsa-mir-200c, hsa-mir-6818, hsa-mir-1255b-2, hsa-mir-6806, hsa-mir-3680-2, hsa-mir-6511b-2, hsa-mir-5001, hsa-mir-6769a, hsa-mir-1238, hsa-mir-3917, hsa-mir-567, hsa-mir-548b, hsa-mir-3916, hsa-mir-4654, hsa-mir-6740, hsa-let-7a-3, hsa-mir-2909, hsa-mir-4444-1, hsa-mir-571, hsa-mir-4637, hsa-mir-6891, hsa-mir-1281,
hsa-mir-218-2, hsa-mir-6734, hsa-mir-4786, hsa-mir-4753, hsa-mir-4729, hsa-mir-548a-3, hsa-mir-4800, hsa-mir-1182, hsa-mir-3116-1, hsa-mir-6506, hsa-mir-636, hsa-mir-148a, hsa-mir-550a-3, hsa-mir-6844, hsa-let-7b, hsa-mir-4453, hsa-mir-3189, hsa-mir-6787, hsa-mir-98, hsa-mir-96, hsa-mir-1292, hsa-mir-4796, hsa-mir-1181, hsa-mir-181b-2, hsa-mir-6804,
hsa-mir-550a-2, hsa-mir-581, hsa-mir-4687, hsa-mir-1908, hsa-mir-138-1, hsa-mir-3679, hsa-mir-579, hsa-mir-4469, hsa-mir-6846, hsa-mir-6824, hsa-mir-6133, hsa-mir-4730, hsa-mir-33a, hsa-mir-4503, hsa-mir-186, hsa-mir-548at, hsa-mir-5581, hsa-mir-1180, hsa-mir-1303, hsa-let-7a-1, hsa-mir-4655, hsa-mir-941-2, hsa-mir-320e, hsa-mir-6862-2, hsa-mir-6831,
hsa-mir-3614, hsa-mir-188, hsa-mir-648, hsa-mir-1285-1, hsa-mir-3680-1, hsa-mir-3944, hsa-mir-6797, hsa-mir-4782, hsa-mir-4755, hsa-mir-1276, hsa-mir-4750, hsa-mir-612, hsa-mir-548k, hsa-mir-424, hsa-mir-1539, hsa-mir-4297, hsa-mir-1227, hsa-mir-450a-1, hsa-mir-25, hsa-mir-8086, hsa-mir-6878, hsa-mir-16-1, hsa-mir-3973, hsa-mir-4295, hsa-mir-676,
hsa-mir-744, hsa-mir-6759, hsa-mir-6504, hsa-mir-5697, hsa-mir-4306, hsa-mir-193a, hsa-mir-3666, hsa-mir-3677, hsa-mir-6780b, hsa-mir-532, hsa-mir-3157, hsa-mir-548s, hsa-mir-4296, hsa-mir-4797, hsa-mir-6819, hsa-mir-2861, hsa-mir-5094, hsa-mir-107, hsa-mir-378d-2, hsa-mir-6854, hsa-mir-3664, hsa-mir-7114, hsa-mir-1204, hsa-mir-200a, hsa-mir-4326,
hsa-mir-3139, hsa-mir-6733, hsa-mir-6829, hsa-mir-454, hsa-mir-4644, hsa-mir-6513, hsa-mir-101-2, hsa-mir-6761, hsa-mir-148b, hsa-mir-6870, hsa-mir-3122, hsa-mir-4423, hsa-mir-3607, hsa-mir-5682, hsa-mir-6816, hsa-mir-933, hsa-mir-3155a, hsa-mir-362, hsa-mir-4523, hsa-mir-3179-4, hsa-mir-6763, hsa-mir-4774, hsa-mir-6778, hsa-mir-644a, hsa-mir-4648,
hsa-mir-30d, hsa-mir-6851, hsa-mir-4427, hsa-mir-548f-3, hsa-mir-503, hsa-mir-6835, hsa-mir-93, hsa-mir-1273d, hsa-mir-3170, hsa-mir-6882, hsa-mir-4690, hsa-mir-1322, hsa-mir-647, hsa-mir-5000, hsa-let-7i, hsa-mir-4766, hsa-mir-5003, hsa-mir-6848, hsa-mir-614, hsa-mir-2467, hsa-mir-590, hsa-mir-3972, hsa-mir-151a, hsa-mir-4473, hsa-mir-6755,
hsa-mir-6509, hsa-mir-4653, hsa-mir-5688, hsa-mir-2355, hsa-mir-423, hsa-mir-491, hsa-mir-4765, hsa-mir-4665, hsa-mir-375, hsa-mir-499a, hsa-mir-6776, hsa-mir-3692, hsa-mir-6783, hsa-mir-6739, hsa-mir-4751, hsa-mir-4999, hsa-mir-6877, hsa-mir-4515, hsa-mir-92b, hsa-mir-4709, hsa-mir-30b, hsa-mir-365b, hsa-mir-6512, hsa-mir-3652, hsa-mir-22,
hsa-mir-6858, hsa-mir-4315-2, hsa-mir-3173, hsa-mir-6886, hsa-mir-191, hsa-mir-3064, hsa-mir-659, hsa-mir-4639, hsa-mir-4762, hsa-mir-3153, hsa-mir-4517, hsa-mir-3909, hsa-mir-6853, hsa-mir-92a-1, hsa-mir-4771-2, hsa-mir-3183, hsa-mir-3150a, hsa-mir-6732, hsa-mir-4685, hsa-mir-3163, hsa-mir-6124, hsa-mir-7974, hsa-mir-554, hsa-mir-183, hsa-mir-340,
hsa-mir-4498, hsa-mir-345, hsa-let-7g, hsa-mir-1268b, hsa-mir-625, hsa-mir-4499, hsa-mir-548aw, hsa-mir-7-1, hsa-mir-3158-1, hsa-mir-103a-1, hsa-mir-3940, hsa-mir-5010, hsa-mir-425, hsa-mir-6735, hsa-mir-128-1, hsa-mir-7705, hsa-mir-3176, hsa-mir-320b-2, hsa-mir-6827, hsa-mir-3611, hsa-mir-577, hsa-mir-593, hsa-mir-4263, hsa-mir-4745, hsa-mir-6719,
hsa-mir-4489, hsa-mir-548aa-2, hsa-mir-3935, hsa-mir-601, hsa-mir-937, hsa-mir-8055, hsa-mir-8064, hsa-mir-4422, hsa-mir-7110, hsa-mir-3140, hsa-mir-548d-1, hsa-mir-6511a-1, hsa-mir-548am, hsa-mir-632, hsa-mir-548e, hsa-mir-548j, hsa-mir-4470, hsa-mir-3691, hsa-mir-6785, hsa-mir-5588, hsa-mir-5091, hsa-mir-6743, hsa-mir-550a-1, hsa-mir-7161, hsa-mir-3613,
hsa-mir-484, hsa-mir-630, hsa-mir-941-5, hsa-mir-4440, hsa-mir-6768, hsa-mir-15a, hsa-mir-609, hsa-mir-502, hsa-mir-4723, hsa-mir-1287, hsa-mir-877, hsa-mir-5088, hsa-mir-7843, hsa-mir-620, hsa-mir-181a-2, hsa-mir-6885, hsa-mir-7851, hsa-mir-6508, hsa-mir-559, hsa-mir-6836, hsa-mir-4724, hsa-mir-597, hsa-mir-6798, hsa-mir-558, hsa-mir-6849,
hsa-mir-378j, hsa-mir-3130-2, hsa-mir-1304, hsa-mir-6855, hsa-mir-17, hsa-mir-6751, hsa-mir-1291, hsa-mir-6856, hsa-mir-3941, hsa-mir-942, hsa-mir-769, hsa-mir-4680, hsa-mir-10a, hsa-mir-6780a, hsa-mir-6727, hsa-mir-140, hsa-mir-6501, hsa-mir-548n, hsa-mir-1249, hsa-mir-1913, hsa-mir-4777, hsa-mir-6864, hsa-mir-6869, hsa-mir-141, hsa-mir-3162,
hsa-mir-1228, hsa-mir-624, hsa-mir-4695, hsa-mir-1237, hsa-mir-628, hsa-mir-2116, hsa-mir-569, hsa-mir-8072, hsa-mir-623, hsa-mir-2276, hsa-mir-4677, hsa-mir-339, hsa-mir-4292, hsa-mir-4779, hsa-mir-3115, hsa-mir-4720, hsa-mir-6793, hsa-mir-2278, hsa-mir-3133, hsa-mir-4764, hsa-mir-595, hsa-mir-15b, hsa-mir-26a-2, hsa-mir-6852, hsa-mir-1537,
hsa-mir-6775, hsa-mir-4506, hsa-mir-6767, hsa-mir-3193, hsa-mir-6881, hsa-mir-4441, hsa-mir-3662, hsa-mir-4511, hsa-mir-6888, hsa-mir-3942, hsa-mir-5192, hsa-mir-548y, hsa-mir-6874, hsa-mir-6746, hsa-mir-6807, hsa-mir-3160-1, hsa-mir-1910, hsa-mir-589, hsa-mir-941-3, hsa-mir-3136, hsa-mir-4307, hsa-mir-922, hsa-mir-450b, hsa-mir-6866, hsa-mir-3651,
hsa-mir-6750, hsa-mir-6764, hsa-mir-6890, hsa-mir-4676, hsa-mir-619, hsa-mir-7113, hsa-mir-4781, hsa-mir-4668, hsa-mir-153-2, hsa-mir-6084, hsa-mir-6837, hsa-mir-6792, hsa-mir-1254-1, hsa-mir-149, hsa-mir-4728, hsa-mir-7111, hsa-mir-643, hsa-mir-18a, hsa-mir-3199-2, hsa-mir-6075, hsa-mir-7855, hsa-mir-5189, hsa-mir-6766, hsa-mir-6883, hsa-mir-3127,
hsa-mir-627, hsa-mir-1290, hsa-mir-1289-1, hsa-mir-6731, hsa-mir-6737, hsa-mir-130b, hsa-mir-613, hsa-mir-103a-2, hsa-mir-7706, hsa-mir-6833, hsa-mir-6803, hsa-mir-6511b-1, hsa-mir-3137, hsa-mir-6514, hsa-mir-1302-4, hsa-mir-4691, hsa-mir-5690, hsa-mir-4641, hsa-mir-4721, hsa-mir-544b, hsa-mir-130a, hsa-mir-4747, hsa-mir-429, hsa-mir-616, hsa-mir-4688,
hsa-mir-20a, hsa-mir-6805, hsa-mir-7106, hsa-mir-8077, hsa-mir-664b, hsa-mir-6728, hsa-mir-3202-1, hsa-mir-4663, hsa-mir-450a-2, hsa-mir-548u, hsa-mir-4738, hsa-mir-3120, hsa-mir-941-4, hsa-mir-4727, hsa-mir-762, hsa-mir-3164, hsa-mir-675, hsa-mir-6834, hsa-mir-939, hsa-mir-548ar, hsa-mir-6865, hsa-mir-6884, hsa-mir-19b-1, hsa-mir-943, hsa-mir-3936,
hsa-let-7d, hsa-mir-591, hsa-mir-3621, hsa-mir-1825, hsa-mir-671, hsa-mir-556, hsa-mir-6832, hsa-mir-5009, hsa-mir-4748, hsa-mir-3960, hsa-mir-562, hsa-mir-6505, hsa-mir-6862-1, hsa-mir-1293, hsa-mir-765, hsa-mir-4714, hsa-mir-3926-1, hsa-mir-6889, hsa-mir-200b, hsa-mir-4646, hsa-mir-1307, hsa-mir-5187, hsa-mir-6859-1, hsa-mir-4479, hsa-mir-500b,
hsa-mir-600, hsa-mir-6859-3, hsa-mir-3198-2, hsa-mir-5585, hsa-mir-5194, hsa-mir-6871, hsa-mir-6812, hsa-mir-4743, hsa-mir-4449, hsa-mir-19a, hsa-mir-2110, hsa-mir-634, hsa-mir-6791, hsa-mir-3181, hsa-mir-611, hsa-mir-6752, hsa-mir-576, hsa-mir-203a, hsa-mir-4448, hsa-mir-32, hsa-let-7f-1
